Disease: retinitis pigmentosa 99
Species: Xenopus tropicalis
Database: Alliance of Genome Resources disease annotations
Description: A retinitis pigmentosa that has material basis in mutation in the RLBP1 gene on chromosome 15q26.1.
Identifier: DOID:0061127
Synonyms: RP99
Parent terms: is a retinitis pigmentosa
Evidence codes: IEA electronic annotation

Associated genes (1):
- idh3g (isocitrate dehydrogenase (NAD(+)) 3 gamma): implicated via orthology, IEA based on IDH3G (Hsa)
